TE5 OESOPHAGUS
Homo sapiens, Enrichr library Cancer Cell Line Encyclopedia

Set type: genes highly expressed in a cancer cell line relative to other lines
Resource: https://portals.broadinstitute.org/ccle/home

Genes (158):
ODF1 POU2AF3 GGT6 TRPV6 LOC100507239 TMEM116 SRGAP3 MPLKIP CRISP3 CDH23 FZD10-AS1 SACK1B H2AJ LOC100507033 DAGLA SLC25A40 ENO1-AS1 LCAT MUC20 CXorf58 RAB40C STK38 LOC100130987 KLHDC2 CYP4B1
OLR1 CAPNS2 LOC100505554 SCGB1A1 CNOT12 RBM4 CNTN1 FLYWCH1 DAB2IP APOD LOC100507291 PADI3 HRG CEL IDNK HS1BP3 TEX36 LOC100507288 ABCC5 NYAP2 LOC100129794 ADH1C VGLL1 COLCA1 LPP-AS2
LY6S-AS1 FBXL14 LOC654780 PATL2 LOC440173 MYOT ZNF319 TCF15 RAB26 KLHDC7A GABRP CDH8 SYNPO2 DMTF1 CLTRN LOC727869 FOXL2 CDH26 FLJ13224 TLR5 TBX18 LGALS8-AS1 TMEM52B TRAFD1 ICAM4
ALPL ZNF488 NEK11 LOC100652860 LOC100507360 EYA2 ATF3 KRIT1 TNNI2 KMT2E-AS1 ADHFE1 LOC100507398 C1QTNF6 ALS2CL MAP3K13 LOC729013 ABO ERP27 LOC100216546 CD1D HCG4 GLRA2 STX19 KCNJ13 DVL3
LOC100507086 ACVR1C SPTSSB SPACDR TG SLC1A3 LOC100507520 TP53TG1 TMEM71 CFAP74 PIK3C2G LOC90246 GABRR1 LOC100506659 LOC100507283 RAD21-AS1 MMP13 FAM182B GARIN4 ZNF479 LOC100271722 ANKUB1 FLJ37035 KCNJ2-AS1 FAT3
MMP12 DNAI2 LOC100653010 ETV7 CXCR2 LEKR1 LOC340544 CROT DIRC1 LOC100505932 HMX1 DUOX1 LOC100505946 FMO9P TMEM60 SYT8 RHBDL1 MPPED2 FABP2 GOLGA2P5 SYT16 KL DNAJC5G CNGB3 LOC100128511
LOC729970 SLC52A1 KRTAP4-1 PAX7 LOC285943 DUOX2 IPCEF1 KLHDC1
